hereditary fructose intolerance syndrome
Homo sapiens, Rat Genome Database disease ontology annotations

A carbohydrate metabolic disorder characterized by recurrent vomiting, abdominal pain, and hypoglycemia that may be fatal after introduction of fructose or sucrose to the diet that has material basis in homozygous or compound heterozygous mutation in the aldolase B gene (ALDOB) on chromosome 9q31.

Identifier: DOID:9869
Synonyms: ALDOB deficiencies; ALDOB Deficiency; ALDOB-RELATED CONDITION; aldolase B deficiencies; Aldolase B Deficiency; fructosaemia
Parent terms: is a syndrome; is a Fructose Metabolism, Inborn Errors
Evidence codes: EXP inferred from experiment; IAGP association of genotype and phenotype; ISO sequence orthology

Genes annotated directly (3):
- ALDOA (aldolase, fructose-bisphosphate A): ISO PMID:25637246
- ALDOB (aldolase, fructose-bisphosphate B): EXP from CTD PMID:15733923; IAGP from ClinVar; IAGP from OMIM; 18 more | susceptibility, IAGP PMID:15532022
- KHK (ketohexokinase): treatment, ISO PMID:29533924
